# GOCC_NUCLEAR_OUTER_MEMBRANE

Organism: Mus musculus
Source: MSigDB 2026.2.Mm, GO cellular component

nuclear outer membrane

Members (35):
- Bok (BCL2-related ovarian killer)
- Clmn (calmin)
- Cptp (ceramide-1-phosphate transfer protein)
- Dhcr7 (7-dehydrocholesterol reductase)
- Dmpk (dystrophia myotonica-protein kinase)
- Emd (emerin)
- Eno1 (enolase 1, alpha non-neuron)
- Ghrhr (growth hormone releasing hormone receptor)
- Itpr3 (inositol 1,4,5-triphosphate receptor 3)
- Itprip (inositol 1,4,5-triphosphate receptor interacting protein)
- Kash5 (KASH domain containing 5)
- Lrpprc (leucine-rich PPR-motif containing)
- Ltc4s (leukotriene C4 synthase)
- Nav3 (neuron navigator 3)
- Nucb2 (nucleobindin 2)
- Nutf2 (nuclear transport factor 2)
- Psen1 (presenilin 1)
- Ptgs2 (prostaglandin-endoperoxide synthase 2)
- Retsat (retinol saturase (all trans retinol 13,14 reductase))
- Sigmar1 (sigma non-opioid intracellular receptor 1)
- Slc22a3 (solute carrier family 22 (organic cation transporter), member 3)
- Smpd4 (sphingomyelin phosphodiesterase 4)
- Snca (synuclein, alpha)
- Syne1 (spectrin repeat containing, nuclear envelope 1)
- Syne2 (spectrin repeat containing, nuclear envelope 2)
- Syne3 (spectrin repeat containing, nuclear envelope family member 3)
- Syne4 (spectrin repeat containing, nuclear envelope family member 4)
- Tmem109 (transmembrane protein 109)
- Tmem53 (transmembrane protein 53)
- Ugt2b1 (UDP glucuronosyltransferase 2 family, polypeptide B1)
- Ugt2b35 (UDP glucuronosyltransferase 2 family, polypeptide B35)
- Ugt2b36 (UDP glucuronosyltransferase 2 family, polypeptide B36)
- Ugt2b37 (UDP glucuronosyltransferase 2 family, polypeptide B37)
- Ugt2b38 (UDP glucuronosyltransferase 2 family, polypeptide B38)
- Ugt2b5 (UDP glucuronosyltransferase 2 family, polypeptide B5)

Exact source: GO:0005640
